GO term: nuclear mRNA surveillance of mRNA 3'-end processing
Species: Rattus norvegicus
Database: Gene Ontology annotations
Description: The set of processes involved in identifying and degrading mRNAs with incorrectly formed 3'-ends within the nucleus.
Identifier: GO:0071031
Synonyms: nuclear mRNA catabolic process of mRNA with aberrant 3'-ends; nuclear mRNA quality control of mRNAs with aberrant 3'-ends
Parent terms: is a nuclear mRNA surveillance
Aspect: biological process
Evidence codes: IBA biological aspect of ancestor

Genes annotated directly (2):
- Dis3 (DIS3 exosome endoribonuclease and 3'-5' exoribonuclease): involved in, IBA
- Zcchc7 (zinc finger CCHC-type containing 7): involved in, IBA
